Organism: Mus musculus
Source: DIANA-TarBase v9

Targets supported by HITS-CLIP (6):
- Tmem106b (transmembrane protein 106B)
- Sdad1 (SDA1 domain containing 1)
- Huwe1 (HECT, UBA and WWE domain containing 1)
- Ptbp3 (polypyrimidine tract binding protein 3)
- Ndufa5 (NADH:ubiquinone oxidoreductase subunit A5)
- Ccnd3 (cyclin D3)

microRNA: mmu-miR-363-3p
